Compound: aminophenazone
Species: Homo sapiens
Database: Probes & Drugs

Targets (5):
- TSHR (thyroid stimulating hormone receptor): biochemical pActivity 5.1
- CYP1A2 (cytochrome P450 family 1 subfamily A member 2): biochemical pActivity 5.0
- LMNA (lamin A/C): biochemical pActivity 7.2
- THRB (thyroid hormone receptor beta): biochemical pActivity 4.2
- NAPRT (nicotinate phosphoribosyltransferase): biochemical pActivity 9.0
